ZNF318 (zinc finger protein 318)
Homo sapiens, ChEA3 tissue library, all tissues

Content: genes co-expressed with the factor in samples of this tissue

Co-expressed genes (300):
TSPYL6, C18orf63, ALG13, PHF8, PAN2, DCAF4L1, DMRTC2, TEX13D, UBE2Q1, DZIP3, CAMSAP1, HERC5, BNC1, PTK2, SPO11, PARP6, AC004381.6, FKBP6, RP11-603B24.2, EIF4G3, CCDC172, SLC25A31, SLC4A9, DUSP16, TRAPPC8,
MATR3, EIF5, RAD51AP2, RP11-34P13.15, SMC1B, ZNF541, IRF4, STK31, URI1, CCDC73, MSH5-SAPCD1, PLEKHG4, JADE3, PAX5, FCER2, DMAC1P1, SETD2, SPATA22, ANKRD33B, TRIP12, MAJIN, PIK3R6, HNRNPH1P3, CDK11B, CH507-216K13.1,
STAG3, SEMA7A, SUGP2, HORMAD2, KRR1P1, CD22, FNBP1, CCL22, IQCB1, HERC2P2, CCDC117, CD19, TDRD5, CDC16, ZCWPW1, CHCT1, NUP153, SYCP2, CLEC17A, BLK, TRIM44, MTND6P25, MTOR, KDM2A, MORC1,
ZBTB32, OSBP, IL21R, PABPC4, TPCN2, WDR26, OVOL3, DPEP3, CBL, DUSP22, MOV10L1, DDX4, HDAC6, AC007386.3, AICDA, MKNK2, BCL2, IKZF2, MSH5, TFEB, AC068657.2, PHACTR2P1, TNFRSF13B, SYCP1, NIPBL,
USP9X, GCSAM, HTT, WNK1, MED14, FBXW7, PTK2B, ERAS, MSL1, TDRD9, RPL7L1P5, TRAF3, PIK3R4, KASH5, LY75, WASF1, RFTN1, HOXD1, TNFRSF8, GPR55, RP5-1174J21.1, SRRM2, NUP210, MCM3AP, FCRLA,
MYO1G, UBR5, NKX2-4, BRD2, CD79A, CYTH1, CNOT1, PHF13, ALDH1A2, WDFY4, PPP1R16B, CUL3, MAEL, MAP4K1, LLNLF-173C4.2, TEX14, HUWE1, CMTR1, AL022397.1, ST6GAL1, BRPF1, TRAPPC10, CHAF1A, ITSN2, GPR15,
RPL12P20, SMC1A, ASB16, KDM2B, SMC4, INCA1, NFKBIE, TAF4B, SYCP3, PRR20C, IKZF3, RNF19A, USP6, SLC25A3P1, KMT2B, SF1, PSMA8, CARMIL2, PAGE2B, CIITA, BAZ2A, ANGPTL6, SYCE1, PRPF8, PRDM2,
RBMXL2, DGKD, RUNX3, CSK, WAPL, HSPA1L, C14orf39, TMEM131L, EBI3, NPIPA1, USP7, CPSF7, TET3, FCHSD2, NSD2, AC138969.4, CD70, CARD11, NSD1, PRMT2IP, GLE1, TDRD10, DUSP2, TNFRSF13C, TESMIN,
DOCK2, SEL1L3, AP3D1, ATXN2L, MYCBP2, MYO9B, PHF10, CD48, MEIOB, SLC9A5, MCOLN2, CD80, DMRTB1, SP1, BTAF1, IGHM, TEX12, RAPGEF1, PRRC2A, UBR4, SMG7, ZNF281, EP300, PI4KA, DIDO1,
CCDC88C, PPTC7, ZNF664, NEK6, TBC1D27P, NT5DC2, AFTPH, ILKAP, NR3C1, EP400, EHMT1, RNMT, TYK2, SNRNP200, MEX3C, BRD1, ATXN1L, KAT6A, SRCAP, P2RY10, ALKBH5, AC093838.4, SPG7, SYVN1, HMX3,
HLA-DQA1, ANKRD11, IZUMO4, SLX4, KLF13, AC006116.13, P2RX5, CR2, RUMY4, MLLT10P2, CREBBP, ASXL1, CD226, CEP350, ARHGAP17, PRRC2C, RIC1, BMF, HLA-DQB1, GCN1, ARID1A, FOXD4L3, MOB3A, INTS3, PTPN6,
HVCN1, SREBF2, TACC3, DAZL, IRF5, RBL2, UBTF, TLR7, HLA-DOA, TMC6, LCP1, CDK12, NEK9, UNC119B, MKI67, KDM4B, MDC1, NCOA1, LRCH1, SLC6A10P, POU2AF1, SLC5A6, CUL9, SMG1, KDM5C
